Organism: Mus musculus
Source: Gene Ontology annotations
Aspect: molecular function
Evidence codes: IEA electronic annotation; ISO sequence orthology

Genes annotated directly (3):
- Hsp90aa1 (heat shock protein 90, alpha (cytosolic), class A member 1): enables, ISO; IEA
- Hsp90ab1 (heat shock protein 90 alpha (cytosolic), class B member 1): enables, ISO
- Kcnj8 (potassium inwardly-rectifying channel, subfamily J, member 8): enables, ISO; IEA

GO term: sulfonylurea receptor binding
Binding to a sulfonylurea receptor, a regulatory subunit of the ATP-sensitive potassium ion channel.
Identifier: GO:0017098
Synonyms: sulphonylurea receptor binding
Parent terms: is a signaling receptor binding
